SOX3 (SRY-box transcription factor 3)
Homo sapiens, ChEA3 tissue library, circulatory

Content: genes co-expressed with the factor in samples of this tissue

Co-expressed genes (300):
RP11-1217F2.9, SNX18P27, CTD-2011G17.1, MAGEA13P, RP11-740C1.2, USP9YP11, RP11-738O11.13, KPRP, RP11-864G5.8, KRTAP13-2, KRTAP1-1, LCE1F, SPRR2D, RNASEH2CP1, SRY, OR8B3, CCK, MS4A12, OR9R1P, LCE2A, RP11-432M8.13, KRTAP4-9, CEACAMP8, SPRR2F, KRTAP21-2,
TGIF2LY, AK3P2, PLPPR5, MARK2P15, OR8A1, SPANXN1, KRTAP19-1, SNRPCP15, CLDN17, SPANXN4, OR4A16, SPRR2A, KRTAP4-7, OR5B2, KCTD4, OR8D1, TENT5D, KNOP1P3, OR2L3, KRT23, FAM167A, AMY1C, AC009237.17, AC009238.7, RP11-157E21.3,
CTD-3233P19.7, RP11-116O11.2, SPRR2E, ZPLD1, CTSLP4, RP11-529A4.4, CFHR2, MARCHF10, IGLJCOR18, RP11-1J4.1, NOL4, PSG11, C2orf69P1, USP17L3, SNCB, OR51B4, NR1H4, PNLIPRP3, EHF, KRTAP2-3, PI3, CTC-447K7.1, AC016717.1, PPP4R3C, TECTB,
GIMD1, KRTAP4-8, VWC2L, CYCSP19, CTD-3244O18.5, ATP5F1AP1, PSG7, SUSD4, OR5B21, MRGPRX3, RPL6P5, SERPINA12, TMPRSS11E, ODC1, MMP1, SPANXN2, SERPINA9, AC023347.2, CTSLP1, AC092580.1, OR7E163P, OR51B5, RAB3A, DIO2, SSMEM1,
OR5B19P, CEACAMP9, FAM180A, KCNU1, TRBV12-3, EPGN, TMEM132D, NCEH1, CFAP95, NKAIN1P1, LCE2C, LCE1E, IL1B, AC079448.1, SERPINB2, PCDHAC1, RP11-294L11.1, RP11-351O2.2, ULBP2, HORMAD2, ZNF804A, RP11-379K17.5, PCDHA12, CTB-88F18.4, OR5B3,
KRTAP4-1, OR51AB1P, SLC17A6, SLC35F3, UGT2B26P, SLC6A15, AMELY, CDCP1, RP11-672F9.1, SELENOT, SLC2A2, RP11-535N6.2, VN2R9P, CH17-78J1.1, SLC25A6P5, OR52L1, AC009237.16, TFPI2, IL36A, SERINC2, NAP1L2, RP11-19N8.3, ZG16B, THAP12P8, FGF20,
DPRXP2, FAM90A5, LRRC38, XG, DNER, CTC-479C5.6, SLAMF9, RP11-500G9.1, ASIC5, RGMB, TGM3, MTCO2P30, AC013444.1, TEX36, FGF5, RND3, FOLR3, ANGPT1, CASR, MTCO1P23, MEAK7, CDH10, LPXN, OR51B8P, PGAM1P7,
C8A, CSF3, C6orf58, EFL1P1, GRIN1, AC087762.1, CRYZP2, TTC39DP, CCND1, RP11-77P16.1, OR5B12, IL22RA2, HAPLN1, MCFD2, PEX19, RP11-281P11.1, RP11-364B14.3, DCBLD2, SMUG1P1, NDUFA5P9, XDH, OR7E12P, BMP2, CGB8, AC097463.1,
OXGR1, RP4-640E24.1, NLRP10, HAS2, RFPL4A, SIGLEC6, TRBV8-2, PPM1AP1, RP4-655L22.4, PLA2G4A, LIF, PSMA6P3, FNDC4, RBMY2QP, SPOCK3, AGGF1P2, ALG1L7P, SLC13A2, CARTPT, PLEKHB2, RGS8, ELOCP28, KRT18P54, CTD-3030D20.1, LIPF,
ASB1, CPA4, HS6ST3, IL37, TRBV26OR9-2, PAPSS2, DMRT2, HMGB3P32, AC026369.1, RBMX2P1, AMMECR1LP1, AC007253.1, RP11-411G2.1, ADIPOR1, ATP6V1H, KRTAP1-5, MARK2P5, OR7E125P, MOAP1, CLK3P2, PLOD2, ARF4, TUBBP8, RP11-241F15.9, PRSS21,
MMP14, TOP1P1, CALCA, PDCD1LG2, CNIH3, RP11-73M18.2, ANXA1, AC027612.6, GCNT1P4, SEC14L2, STC1, RIPK2, HIGD1A, PARP1P2, FOXA2, CSAG1, GSTA2, AC138472.4, TSLIG3A, PERP, RP11-163O19.8, TP53TG3D, OTOP1, RPL21P133, CTC-370J7.1,
ESM1, PDPN, CTC-429C10.7, CLCA1, LACTB, RP11-673E1.3, HMGN1P18, AKIRIN1, HAS1, OR4D5, CXCL5, FAM174A, AHSG, AC009238.8, MESTP4, RP11-508N22.6, SSTR1, TMEM35A, GMNC, XXCOS-LUCA11.5, TAF13, SDHDP6, TMEM178B, KRT8P14, CCDC9B
